Difficulty Sleeping
Homo sapiens, Harmonizome dataset DisGeNET Gene-Phenotype Associations

Link: https://www.disgenet.org/browser/0/1/0/C0235162
Set type: phenotype
Association: gene-phenotype associations curated from genetic association studies
Measurement: genetic association by data aggregation from genome-wide association and other genetic association studies

Genes (38):
ABCB1 ACE BDNF BRCA1 CHD8 CHI3L1 CLOCK CNTN3 CRP CSF2 CSN1S1 DPP4 GAD1 GPT HOPX HTR2A IL1B IL6 KCNJ11 LAMC2 LEP LRRK2 MAOA MAP6 MOCOS
MPO PDGFRB PMCH PSG5 REM1 SMCP ST13 STIP1 SUCLA2 TNF TTN VEGFA ZC4H2
